# cyclin-dependent protein serine/threonine kinase regulator activity (GO:0016538)

Organism: Drosophila melanogaster
Source: FlyEnrichr library GO Molecular Function 2018
Set type: genes annotated to a Gene Ontology molecular function

Genes (17):
- CycA (Cyclin A)
- CycE (Cyclin E)
- Cks30A (Cyclin-dependent kinase subunit 30A)
- dap (dacapo)
- CycC (Cyclin C)
- koko (kokopelli)
- CycD (Cyclin D)
- Cks85A (Cyclin-dependent kinase subunit 85A)
- CycH (Cyclin H)
- CycT (Cyclin T)
- CycJ (Cyclin J)
- CycK (Cyclin K)
- CycB3 (Cyclin B3)
- CycY (Cyclin Y)
- CG16903 (uncharacterized protein)
- CycB (Cyclin B)
- CycG (Cyclin G)
